hsa-miR-1262
Homo sapiens, Harmonizome dataset TargetScan Predicted Nonconserved microRNA Targets

microRNA 1262. microRNAs (miRNAs) are short (20-24 nt) non-coding RNAs that are involved in post-transcriptional regulation of gene expression in multicellular organisms by affecting both the stability and translation of mRNAs. miRNAs are transcribed by RNA polymerase II as part of capped and polyadenylated primary transcripts (pri-miRNAs) that can be either protein-coding or non-coding. The primary transcript is cleaved by the Drosha ribonuclease III enzyme to produce an approximately 70-nt stem-loop precursor miRNA (pre-miRNA), which is further cleaved by the cytoplasmic Dicer ribonuclease to generate the mature miRNA and antisense miRNA star (miRNA*) products. The mature miRNA is incorporated into a RNA-induced silencing complex (RISC), which recognizes target mRNAs through imperfect base pairing with the miRNA and most commonly results in translational inhibition or destabilization of the target mRNA. The RefSeq represents the predicted microRNA stem-loop. [provided by RefSeq, Sep 2009] (NCBI Entrez Gene Database, 100302279)

Link: http://www.targetscan.org/cgi-bin/targetscan/vert_70/targetscan.cgi?mirg=hsa-miR-1262
Set type: microRNA
Association: target gene-microRNA associations predicted using nonconserved miRNA seed sequences
Measurement: association by computational motif search

Genes (438):
PRPF38B, ABCC6, TBCK, CAMK2D, ADH6, PTRH2, HSD17B4, CD37, POLR1C, PCCA, PRR23B, LURAP1L, HMGN5, NCR3, BEST1, GLYATL2, NAT2, FGF13, DAAM1, MFAP5, ETFRF1, SLC66A1LP, SPTBN1, EPM2A, DUOX1,
OR2W5, PCSK1, WASHC2A, INSM2, TBX5, RBM4, LIPA, PLCB4, VWA3B, CCDC30, MYO3B, BDH2, KRTAP9-9, FUS, ANKRD12, OSBPL1A, TNP2, CCT6A, PHLDB2, FERMT1, PPEF2, ARHGAP20, ABCA6, PTCH1, RBBP9,
NTS, SUOX, TRIM5, KRTAP9-8, CXCL9, NRG3, TYRO3, TMEM100, HAX1, DISC1, CBX3, KRTAP9-2, KRTAP9-3, VANGL1, MPDU1, CD1E, DPH6, AGMAT, JMJD7-PLA2G4B, KRTAP9-4, ZNHIT1, FBXL2, PLA2G4B, TMPRSS11E, CGNL1,
UBASH3A, SYT16, WDR93, ADAT1, EXOC3L2, MYO1B, STAMBP, USP14, CCR2, APOBEC3H, KCNJ14, CLDN18, SYK, FAM222A, KRTAP1-5, CDK12, CCDC140, PLD1, SLC8A3, SVOP, AQP11, USP1, RNF212, ZCCHC17, WWP2,
IFT22, FSD1L, ATP5MC3, SLC25A17, WAS, LURAP1, WDR5B, GRM7, CLIP3, ACTR1B, ZNF623, RPE, TMEM169, BCAN, TTC33, SLC35E1, FN1, COX15, GGPS1, MIF4GD, KIF1C, EDNRB, PMPCB, SEMA4G, TMEM250,
WDR89, NYNRIN, GJA4, TRIM54, LSMEM2, KLF11, XIRP1, UTP20, TMED9, MAT2A, SLC38A6, PANK3, XK, VGLL2, CWF19L1, FAM220A, PCDHA9, RPS24, ALOX15, SLC7A14, ULK1, MSRB2, FAM171A1, PDK3, PTHLH,
ATP2B2, LRMDA, ANKFY1, KRT31, MIS12, ST7L, ZMYM2, FLT1, DOK5, LEKR1, GPA33, NRIP2, SLC39A9, NUDT7, CT62, LMBR1, ADGRE2, BACE2, OTC, NR2C1, LNX2, SDR9C7, FAM47E, JAKMIP1, ARHGDIB,
USF3, JPH3, CDC50B, ALOX15B, C10orf71, CXorf66, WDR20, RPS8, FAM13C, PAX7, KLHDC7B, ACP2, RNF157, TENM4, ABCG4, TXNDC16, FGFR3, CDY1B, FYB2, DHFR, TCF19, TBC1D23, POF1B, ADAMDEC1, NR5A2,
GSTA2, GDPD4, EMP2, PHF7, ZNF142, TSPAN33, CUX1, CDY1, CFD, ZSCAN18, ARHGEF11, CEP104, DHX9, UNC45B, ZNF615, TRPM5, MED18, NOTO, SALL3, SH3BGRL2, ADAMTS5, RNF103-CHMP3, ATP8B3, RGS7BP, ARK2C,
IFI6, ADD3, ENKUR, SLC35D4, PBLD, NOTCH4, BEX3, ZNF827, CHMP3, APOBEC2, CCDC110, LMOD2, AP2B1, RTL5, TET2, MATN2, SFTPA2, ZNHIT6, PABIR3, BAZ1A, C16orf46, SMPD4, FAT3, STUM, ZNF599,
IL20RA, ZNF460, ZNF510, AUP1, GNS, ARLN, POM121, BTNL3, SELENOT, KIT, PLIN3, EFEMP1, MPP7, KCNH5, LRRFIP1, USP13, KDM5C, CCDC89, ETV1, TMPRSS15, LHX6, VSIG1, RNASE9, PTGS1, RAX2,
GORASP1, CARD16, SEPTIN8, ATP6V1C1, MALT1, PCDHB7, ZFYVE28, DHRS12, METTL16, PRKAA1, GNAS, RHOF, NRGN, FAXDC2, PATL1, TMCC1, ZNF292, ADPGK, RBMX, SNED1, LARP6, ITPR1, KLK10, EXOSC3, NAA15,
ZNF674, NDFIP1, PLCL1, BEND7, MTMR3, CHRM3, PIAS3, FAM169A, BCL2L11, NRK, TNPO3, CACUL1, KDM4C, VCPIP1, LOC100533997, UBE2QL1, PCDHB13, C21orf91, TMEM97, TMED7-TICAM2, TCEAL6, ALS2CL, RTL9, MISO1, PARP3,
C14orf180, APH1B, MAGEA5P, C18orf63, TMEM151A, SLC25A26, LOC253044, AZIN1, DRAM1, RIOK1, LRRC59, HHIPL1, LYPD6, DCUN1D4, HECW1, MRGPRX3, TICAM2, ZNF823, ZNF732, YEATS2, LYL1, ORC4, CDC40, OR11A1, ZBTB7A,
BMPR1A, NOP10, YIPF1, ZFAT, PRKCI, DENND1B, MRPL42, MCMDC2, PEX13, RUBCN, OGA, MASP1, BAIAP2L1, RPEL1, ZNF282, RNF224, TRAPPC10, CD300LG, NAMPT, GABBR2, SMURF1, SIM1, NRF1, METAP1, YARS1,
SLC35E2A, SFTPA1, TMEM80, DCAF10, LRRC37A3, SLC38A10, WDR91, MEX3B, NEXMIF, NKX3-1, CYTIP, LINC03042, VAMP1, TAOK2, H4C6, HHLA1, F2RL2, ZNF543, AQP1, MET, B3GALNT2, SLC25A10, WARS1, TMEM41B, ZNF554,
PEAK1, MYCL, C1orf162, EXTL2, LRIT1, SIN3A, MUC13, GOLPH3L, CCDC150, PKD2, CSMD3, ZFP37, CITED2, APOL6, CAMKK2, PER3, ZSCAN22, ZNF385B, ENTR1, CT55, CCDC69, NUDCD3, ARRB1, MC1R, MAD2L1BP,
MS4A3, PFKFB2, PTPRB, DNAJC15, USH1C, CLEC4M, POLR1F, ZNF548, CDHR3, MRPL30, CDKL4, PDE6B, SH3GL3
